Organism: Caenorhabditis elegans
Source: Alliance of Genome Resources disease annotations
Evidence codes: IEA electronic annotation

Associated genes (16):
- ddx-17 (RNA helicase): implicated via orthology, IEA based on DBP2 (Sce)
- F11D5.5 (MFS domain-containing protein): implicated via orthology, IEA based on Slc2a9 (Mmu)
- F11D5.7 (Major facilitator superfamily (MFS) profile domain-containing protein): implicated via orthology, IEA based on Slc2a9 (Mmu)
- F13B12.2 (Major facilitator superfamily (MFS) profile domain-containing protein): implicated via orthology, IEA based on Slc2a9 (Mmu)
- gcy-1 (Receptor-type guanylate cyclase gcy-1): implicated via orthology, IEA based on Gucy2c (Mmu)
- gcy-14 (Receptor-type guanylate cyclase gcy-14): implicated via orthology, IEA based on Gucy2c (Mmu)
- gcy-2 (pseudo): implicated via orthology, IEA based on Gucy2c (Mmu)
- gcy-20 (Receptor-type guanylate cyclase gcy-20): implicated via orthology, IEA based on Gucy2c (Mmu)
- gcy-22 (Receptor-type guanylate cyclase gcy-22): implicated via orthology, IEA based on Gucy2c (Mmu)
- gcy-3 (Guanylate cyclase;Receptor-type guanylate cyclase gcy-3): implicated via orthology, IEA based on Gucy2c (Mmu)
- K08F9.1 (Major facilitator superfamily (MFS) profile domain-containing protein): implicated via orthology, IEA based on Slc2a9 (Mmu)
- K09C4.1 (MFS domain-containing protein;Major facilitator superfamily (MFS) profile domain-containing protein): implicated via orthology, IEA based on Slc2a9 (Mmu)
- K09C4.4 (Major facilitator superfamily (MFS) profile domain-containing protein): implicated via orthology, IEA based on Slc2a9 (Mmu)
- K09C4.5 (Major facilitator superfamily (MFS) profile domain-containing protein): implicated via orthology, IEA based on Slc2a9 (Mmu)
- pkc-3 (Protein kinase C-like 3): implicated via orthology, IEA based on Prkci (Mmu)
- slcf-2 (Major facilitator superfamily (MFS) profile domain-containing protein): implicated via orthology, IEA based on Slc2a9 (Mmu)

Further genes annotated to more specific terms (6):
C27A7.3, ced-9, enpp-1, mbk-1, sca-1, try-3

Disease: abdominal obesity-metabolic syndrome
A syndrome that is characterized by abdominal obesity, blood lipid disorders, inflammation, insulin resistance or full-blown diabetes, and increased risk of developing cardiovascular disease.
Identifier: DOID:0060611
Parent terms: is a autosomal dominant disease; is a Metabolic Syndrome; is a Abdominal Obesity
Child terms with annotated genes: abdominal obesity-metabolic syndrome 3 (1); abdominal obesity-metabolic syndrome 4 (1); abdominal obesity-metabolic syndrome 1 (4)
